# long-chain fatty aldehyde dehydrogenase (NAD+) activity

Organism: Gallus gallus
Source: Gene Ontology annotations
Aspect: molecular function
Evidence codes: IEA electronic annotation

Catalysis of the reaction: a long-chain fatty aldehyde + H2O + NAD+ = a long-chain fatty acid + 2 H+ + NADH.

Genes annotated directly (1):
- ALDH3A2 (aldehyde dehydrogenase 3 family member A2): enables, IEA

Identifier: GO:0050061
Synonyms: long-chain-aldehyde dehydrogenase activity
Parent terms: is a fatty aldehyde dehydrogenase (NAD+) activity
